Disease: Noonan syndrome 5
Species: Drosophila melanogaster
Database: Alliance of Genome Resources disease annotations
Description: A Noonan syndrome that has material basis in mutation in the RAF1 gene.
Identifier: DOID:0060583
Synonyms: NS5
Parent terms: is a autosomal dominant disease; is a Noonan syndrome
Evidence codes: IEA electronic annotation

Associated genes (1):
- Raf (Raf oncogene): implicated via orthology, IEA based on RAF1 (Hsa), Raf1 (Mmu)
